Factor: RPL25 (60S ribosomal protein uL23 RPL25)
Organism: Saccharomyces cerevisiae
Source: ChIP-Atlas target genes
Method: ChIP-seq peaks within 1 kb of the transcription start site, averaged over public experiments; at most 1,000 genes are listed

Genes ranked by mean peak score (657):
YFL068W, YER190C-B, YLR162W, YLR161W, YLR159W, YLR156W, RRT15, TPI1, DET1, YER138W-A, LEU2, IMD2, YPR203W, YHR218W, YHL049C, YFL065C, YBL111C, YPR202W, YFL064C, YEL075C, YER189W, YRF1-8, YRF1-7, YRF1-6, YRF1-5,
YRF1-3, YRF1-2, YRF1-1, YML133C, YHL050C, YLR462W, YJL225C, YIL177C, YLL066C, YLL067C, YFL066C, YOR394C-A, PGM2, PGM1, YLR464W, YEL076C-A, YEL076C, MET17, YFL067W, PMU1, YPR204W, YPR158C-C, YPL257W-A, YOL103W-A, YML040W,
YLR256W-A, YLR227W-A, YLR157C-A, YJR026W, YER137C-A, YDR365W-A, YDR261C-C, RPL25, RPL23A, YGR027W-A, YDR261C-D, YGR038C-A, YDR365W-B, YRF1-4, YLL066W-B, HRI1, MET14, UBC9, UBC5, TGL2, SUN4, RPL9B, YPR158W-A, YOR142W-B, YOR142W-A,
YMR051C, YMR050C, YML045W-A, YGR161C-C, YER160C, YER159C-A, YDR316W-A, YDR098C-A, YBR012W-A, SNU56, AMD2, YCL001W-B, YPT7, SDH9, YGR109W-B, YGR109W-A, YGL039W, YJR028W, UIP3, ASI1, URA10, TIP41, SPO24, ERV2, YPR137C-B,
CIT3, MNT3, YPL060C-A, YJL114W, YHR054C, YHL009W-B, YHL009W-A, CUP1-2, CUP1-1, ASF1, RSM26, AIM25, YGR038C-B, YDR098C-B, GND2, COQ6, TRM12, GIS4, YVC1, TCB1, MTC7, MCM3, HYP2, YPR137C-A, YAR010C,
SSM4, IRC22, COG8, ERG26, EFM5, YGR161C-D, GCD6, SIS2, AIM29, YLR159C-A, YLR157C-C, YLR156C-A, YLR154C-H, SPT7, YLR227W-B, YBR013C, ATP1, YER137C, YPL257W-B, YOL103W-B, YML039W, YLR157C-B, YJR027W, YER138C, CLB6,
YMR046C, YMR045C, YBL005W-B, YBL005W-A, VHR1, RGI2, TDH3, CDC42, YPR158C-D, PHO23, SPO13, PSH1, ACO2, YPR158W-B, GCN20, YDR524C-B, AGE1, YML045W, YDR316W-B, UTP20, OSH7, YMR247W-A, RKR1, CCW12, AHP1,
LOC1, NUP192, NPR3, ECM11, YOR131C, YLR154C-G, MUD1, CTK2, YOR192C-B, YNL054W-A, YDR034C-D, UTP22, RAD7, YDL009C, APC11, YIL082W-A, CAB2, YHR219W, YBL113C, YBL112C, RPC17, YNL284C-B, YNL284C-A, YNL042W-B, SKN1,
BOP3, YIL102C, TEF2, TEF1, RHB1, YDR261W-A, TCM62, FCF1, AVT1, YDL007C-A, RPT2, COG2, YML018C, PSP2, NPR2, CAN1, YLR410W-B, YLR410W-A, YGR161W-B, YGR161W-A, YFL002W-B, YFL002W-A, YDR210W-B, YDR034C-C, YCL020W,
YCL019W, YBR012W-B, TIF4631, PTR3, CDC14, YKT6, PEX1, MHF1, DUF1, ADH1, YOR192C-A, YOR072W-B, YFR035C, SGO1, PHO4, CDC26, TIM13, PCL5, BUR6, SLU7, BUD31, YOL019W-A, TOS7, YOR192C-C, YNR077C,
RSR1, MRPS8, CYR1, AIM36, MLH2, YKU70, RIT1, PRC1, LCB1, YJR056C, CDC8, TAL1, SEM1, REC8, HAA1, YCR108C, TFC3, NUP60, GMC1, RPL32, UBC8, UBC12, UBC11, HKR1, YOR289W,
PPT1, ASN2, APS3, ECM15, CRH1, TEN1, GRX3, YEL077C, RPL8A, RPL7A, YOP1, ARO5, UFO1, TSR4, KEX1, ARO8, TIM10, ATP25, YER134C, ITR2, GDI1, MIC19, DCV1, CLB5, YKR041W,
YDR170W-A, SEC7, SRF1, RPL41B, PPH21, MRPS35, YJR029W, YGR027W-B, RPS8A, AAR2, CGR1, VOA1, FAR3, SOP4, RPS22A, RPS14B, FBP1, SES1, PTP3, ATG31, HIM1, DFR1, CLU1, ERP2, KRE6,
RML2, ESF1, UBP9, YJL028W, VPS53, UTR5, RPA34, SVP26, MATALPHA2, HMRA2, HMRA1, HMLALPHA2, NOT5, TEM1, RPT6, RPS1B, ALG13, RPS16A, RPL13B, BBC1, THI4, YNL054W-B, YKU80, MIP6, MIM1,
MDM38, LAG2, IDI1, HOS3, TRS31, RPL27B, RPL27A, PAN1, THI20, ERG25, RPL36A, CMC4, RPS9A, RPL5, MOT1, RPS7B, ADY4, SHU2, PET100, BLI1, YGR174W-A, KRE33, FYV6, CBP4, YAR009C,
TRX1, RRP6, NDJ1, KAE1, RBP95, YAL037W, YAL037C-A, RPS12, RPA135, MDV1, TYW3, SGT2, RPL2B, YDR210W-A, PDC1, RPS6B, RPS6A, YPR108W-A, SCS22, MIA40, GRX7, MCD4, RTA1, RPS0A, SEC59,
MRPL10, MDM31, EGD2, PMT7, PMD1, COS5, URA6, RSF2, PTP1, EFM3, BRE4, YNL018C, RPL33A, PUB1, PAM16, RPL1B, RPL1A, MRM2, THI21, RPL38, LOT6, VMA3, PHM8, ARB1, CTR3,
CPP3, YDR034C-A, ARO3, YAP1, ERG6, ORM1, YLR035C-A, ERV15, YHL015W-A, STE6, RPS20, MSP1, DUR3, CBT1, YPL199C, RPL7B, GCN4, YOL155W-A, YHR175W-A, CTR2, SNA2, VPS71, SRC1, EST3, CUS2,
AMD1, PPA2, IPP1, HHT1, CIS3, RIM15, HAC1, PRE1, YKL068W-A, YAR068W, SLX8, RPL23B, YPR159C-A, GPH1, GDS1, YDR261W-B, NCE103, ATG19, RPL35A, RPL33B, COS3, COS2, ARG56, SRP102, SPO12,
PRK1, MTC6, BMT5, PRM8, ERV14, MYO2, FRT1, YJR146W, IAT4, UBA2, RRT5, RPS4A, RPS19B, RPL29, PEX27, MYO4, MSH4, HMS2, FRT2, URA2, RPS0B, FRE8, COS7, BCH2, YHR214C-C,
YHR214C-B, TIM21, RPL26B, UGA4, RPL22B, MPD1, MEC1, HSL7, CKS1, PDS5, INP2, YMR1, YML054C-A, YML053C, SAP155, RPL19A, OSW7, CPS1, CPA2, COX11, AAC3, YCR024C-B, VPS73, SLM5, RPL28,
PMP1, YCP4, GPM1, YKL096C-B, RPC37, PUP1, PET123, DBP7, CWP2, YCR041W, YCL068C, VMA13, SPO20, SPO19, SHB17, PCL1, MATALPHA1, HMLALPHA1, BUD5, RPS5, PDR5, NCE102, RPS3, YTM1, TAT2,
SUA5, SPO74, RPL15A, KCC4, HEM4, FSF1, FKH1, DIS3, ASG1, AGP1, ADE16, FAS1, YNG1, YIL055C, YIL054W, RPS24B, GPP1, FBA1, DFP3, SAT4, ZEO1, YOL107W, TSR1, RPS29B, PUS6,
PSD2, PNO1, MDM32, LSO2, INO4, IES6, GLY1, ACT1, GLC7, TIM9, RPS23A, YBL071C-B, URA1, SED1, RPS2, YMR321C, YDR262W, YCL021W-A, SAM4, RPL9A, OST5, MTC3, HIS4, HHT2, HHF2,
RPS8B, RPL16B, RPL16A, RPL11B, ROX3, PCL10, MRP13, TOM7, SIW14, RPL13A, ITT1, TRM11, SNU13, RPS19A, MSI1, MRS3, HRP1, RPL12A, POL5, ERG5, ARG80, ARA2, YPR063C, RPS26B, ROX1,
COM2, YFR057W, ARP10, TCD2, TMA10, RPS7A, RKI1, NMA1, YHR214C-D, ISD11, RPL41A, ASE1, SUE1, SNX4, SEC39, RPS1A, LEU1, JJJ2, OM14, FZF1, ERV1, SPI1, QCR6, ZTA1, RPS11B,
FMP23, YLR264C-A, RPS28B, KSS1, RPL22A, BMT6, SBP1
